# lipoprotein biosynthetic process (GO:0042158)

Organism: Homo sapiens
Source: miEAA, GO Annotations indirect mature

microRNAs (3):
hsa-miR-1908-5p, hsa-miR-199a-5p, hsa-miR-199a-3p
